Organism: Homo sapiens
Source: Enrichr library PFOCR Pathways 2023
Set type: genes read from a pathway figure of a published paper
Resource: https://pfocr.wikipathways.org/

Genes (60):
- NDUFB4C
- NDUFS7 (NADH:ubiquinone oxidoreductase core subunit S7)
- NDUFB3 (NADH:ubiquinone oxidoreductase subunit B3)
- NDUFAF3 (NADH:ubiquinone oxidoreductase complex assembly factor 3)
- NDUFAF1 (NADH:ubiquinone oxidoreductase complex assembly factor 1)
- NDUFB4B
- NDUFS2 (NADH:ubiquinone oxidoreductase core subunit S2)
- TMEM126B (transmembrane protein 126B)
- NDUFB8 (NADH:ubiquinone oxidoreductase subunit B8)
- TIMMDC1 (translocase of inner mitochondrial membrane domain containing 1)
- NDUFS4 (NADH:ubiquinone oxidoreductase subunit S4)
- NDUFAF2 (NADH:ubiquinone oxidoreductase complex assembly factor 2)
- NDUFAB1 (NADH:ubiquinone oxidoreductase subunit AB1)
- NDUFS5 (NADH:ubiquinone oxidoreductase subunit S5)
- NDUFS6B
- TMEM70 (transmembrane protein 70)
- NDUFA12 (NADH:ubiquinone oxidoreductase subunit A12)
- NDUFAF7 (NADH:ubiquinone oxidoreductase complex assembly factor 7)
- NDUFAF4 (NADH:ubiquinone oxidoreductase complex assembly factor 4)
- NDUFB11 (NADH:ubiquinone oxidoreductase subunit B11)
- NDUFS6 (NADH:ubiquinone oxidoreductase subunit S6)
- NDUFAF8 (NADH:ubiquinone oxidoreductase complex assembly factor 8)
- ACAD9 (acyl-CoA dehydrogenase family member 9)
- NDUFS8 (NADH:ubiquinone oxidoreductase core subunit S8)
- NDUFS3 (NADH:ubiquinone oxidoreductase core subunit S3)
- NDUFC1 (NADH:ubiquinone oxidoreductase subunit C1)
- NDUFAF5 (NADH:ubiquinone oxidoreductase complex assembly factor 5)
- NDUFA10 (NADH:ubiquinone oxidoreductase subunit A10)
- NDUFB10 (NADH:ubiquinone oxidoreductase subunit B10)
- NDUFA3 (NADH:ubiquinone oxidoreductase subunit A3)
- NDUFA1 (NADH:ubiquinone oxidoreductase subunit A1)
- NDUFV3 (NADH:ubiquinone oxidoreductase subunit V3)
- NDUFB5 (NADH:ubiquinone oxidoreductase subunit B5)
- COA1 (cytochrome c oxidase assembly factor 1)
- NDUFV2 (NADH:ubiquinone oxidoreductase core subunit V2)
- TMEM186 (transmembrane protein 186)
- NDUFAF6 (NADH:ubiquinone oxidoreductase complex assembly factor 6)
- NUBPL (NUBP iron-sulfur cluster assembly factor, mitochondrial)
- NDUFA8 (NADH:ubiquinone oxidoreductase subunit A8)
- NDUFB7 (NADH:ubiquinone oxidoreductase subunit B7)
- NDUFA13 (NADH:ubiquinone oxidoreductase subunit A13)
- NDUFB1 (NADH:ubiquinone oxidoreductase subunit B1)
- NDUFC2 (NADH:ubiquinone oxidoreductase subunit C2)
- NDUFA2 (NADH:ubiquinone oxidoreductase subunit A2)
- DMAC1 (distal membrane arm assembly component 1)
- NDUFA11 (NADH:ubiquinone oxidoreductase subunit A11)
- NDUFB4 (NADH:ubiquinone oxidoreductase subunit B4)
- NDUFAB1-PS
- FOXRED1 (FAD dependent oxidoreductase domain containing 1)
- NDUFA7 (NADH:ubiquinone oxidoreductase subunit A7)
- ECSIT (ECSIT signaling integrator)
- NDUFA11B
- NDUFB9 (NADH:ubiquinone oxidoreductase subunit B9)
- NDUFA9 (NADH:ubiquinone oxidoreductase subunit A9)
- NDUFA6 (NADH:ubiquinone oxidoreductase subunit A6)
- NDUFB6 (NADH:ubiquinone oxidoreductase subunit B6)
- NDUFB2 (NADH:ubiquinone oxidoreductase subunit B2)
- NDUFA5 (NADH:ubiquinone oxidoreductase subunit A5)
- NDUFS1 (NADH:ubiquinone oxidoreductase core subunit S1)
- NDUFV1 (NADH:ubiquinone oxidoreductase core subunit V1)

Set: PMC7657662 F2
Study: PMC7657662
